BRE1 E3 ubiquitin ligase complex
Sus scrofa, Gene Ontology annotations

A homodimeric protein complex composed of the E3 ubiquitin-protein ligase BRE1. Plays a role in regulating association of RNA polymerase II with active genes.

Identifier: GO:1990352
Synonyms: BRE1 E3 ubiquitin-protein ligase complex; BRE1 oligomer
Parent terms: is a ubiquitin ligase complex
Aspect: cellular component
Evidence codes: IEA electronic annotation

Genes annotated directly (2):
- RNF20 (ring finger protein 20): part of, IEA
- RNF40 (ring finger protein 40): part of, IEA
